Transcription factor: RUNX1 (RUNX family transcription factor 1)
Species: Homo sapiens
Database: ChEA3 tissue library, brain
Content: genes co-expressed with the factor in samples of this tissue

Co-expressed genes (300):
C21orf140, SLC5A3, BTF3L4, GAPDHP75, RIPK4, SAMSN1, UMODL1, CBR3, MX2, DSCR8, DSTNP1, KRTAP11-1, LIPI, OR11K1P, CH507-9B2.4, CLDN8, IL10RB, BACH1, MAP3K7CL, CH507-9B2.1, DSCR4, AP000295.9, ERG, VDAC2P1, TMPRSS2,
EVA1C, AF165138.7, SON, IFNAR1, ITGB2, BCAT1, S100A11, SSR4P1, POLR2CP1, ELK3, CH507-152C13.3, PWP2, GAPDHP16, METTL21AP1, RNGTTP1, SIM2, ITSN1, LLPHP2, MORC3, FBXW11P1, SPOCD1, CUBN, AF121897.4, AIRE, RP11-456N14.6,
TRAPPC10, DNMT3L, DCBLD2, RPL18AP2, PLOD2, KRTAP8-2P, AP000322.53, CH507-396I9.3, RBM11, B3GALT5, SMIM11, ICOSLG, BACE2, ABCG1, DYRK1A, SLC6A19, RPS26P5, TMPRSS3, PLAUR, GCSAM, RP11-718M20.5, PDXK, TAGLN2, TMEM97P1, NCAM2,
RPL12P9, RBPMSLP, TNFRSF10D, ZNF827, MRPL51P2, RUNX2, RP11-548B3.3, HMGN1P2, IFNWP4, TIMM9P2, RPS9P1, KRTAP8-1, KCNE1, URB1, VPS26C, DNAJC28, SLC38A2, UBASH3A, PLP2, RPS26P4, USP25, MLPH, NRP1, KRTAP6-1, ZNF299P,
FAM114A1, HLCS, ANXA2, MYOF, FDX1P2, TCP10L, PRDM15, TIMP1, CYP4F60P, TGFB1, IFNGR2, NIBAN1, ANXA1, SH3BGR, ADAM19, PLAT, OSMR, SPATC1L, FTCD, FBLIM1, CTB-167G5.3, ITGB1, ITGA3, CD109, TNFRSF12A,
PLAU, TRAM2, RP11-2H8.3, ERAP2, S100A10, CDCP1, SPATA20P1, RP11-252I13.1, TSPEAR, MMP14, PCBP3, TENT5A, KCNE2, RP11-93H12.3, C2CD2, KRTAP19-8, TPT1P1, FXYD5, CAVIN1, AP001425.14, ETS2, PALLD, C6orf62, IFNAR2, KRTAP7-1,
S100A16, ADAMTS5, EHD2, CALU, NIBAN2, LAMC1, KCNN4, PKNOX1, PIEZO1, LCA5L, CD44, ZBTB21, MVP, IQGAP1, ABCC3, WWTR1, TMEM50B, LOXL2, ABCC13, GLIPR1, OCIAD2, SLC37A1, ENAH, CAPN2, FNDC3B,
AGPAT3, HSF2BP, ANKK1, RWDD2B, ANXA4, DPRXP5, DOP1B, APCDD1L, IGSF5, ITPRIPL2, ERLEC1P1, CAV2, ITGA5, PRM1, CDKN2B, PRM2, FGF5, ETS1, TPTE, RIMKLBP1, COL6A2, MMP2, AP000563.2, RP11-79D8.2, CALD1,
ADAMTS1, EMP3, CLIC6, LPCAT2, MICA, ADAM12, B4GALT1, FAM3B, RIN2, AL354822.1, RCAN1, LAMB1, SLC30A2, RNF6P1, LTN1, PLOD1, CAV1, AC016717.1, HSPA13, NECTIN4, ATL3, LTBP2, AC010154.2, ADARB1, FKBP9,
TMEM33, ADAM9, ITGA11, P3H1, SIK1, FN1, CLDN14, PTPN7, GALR1, ANXA2P2, LOX, SLC43A3, RASSF3, CH507-9B2.9, ITPR3, RP11-153M7.3, LDHAL6CP, KRTAP20-1, NT5E, NRIP1, CH507-9B2.3, LPP, GET1, ACSM2A, SH2D4A,
LAPTM4A, PTPRH, TOR4A, ANKRD10, TCIRG1, S100A6, PXN, CCDC80, H2BC1, DTX3L, SLC2A5, MCTP2, CCDC9B, RHOC, LTBP1, CH507-42P11.8, TGFB1I1, APOL6, SVIL, PCBP2P1, WDR1, LGALS1, DAB2, VCL, SHC1,
TTC27, PIGP, IRAK1, NEK4P1, F2RL1, OR51I2, PTPN14, DYNAP, TMEM154, CAPG, CSNK1A1, MAP1B, SEC22B, CYCSP42, CRIM1, EMP1, MYL12A, SEC24D, INHBA, TCF23, LYL1, MYO1C, CRYAA, FBN1, SLC6A6P1
